GO0030169 low density lipoprotein particle binding
Rattus norvegicus, miEAA, miRWalk GO mature

microRNAs (3):
- rno-miR-125a-3p
- rno-miR-125a-5p
- rno-miR-455-5p
